High Weight
Homo sapiens, Harmonizome dataset DisGeNET Gene-Phenotype Associations

Link: https://www.disgenet.org/browser/0/1/0/C0948775
Set type: phenotype
Association: gene-phenotype associations curated from genetic association studies
Measurement: genetic association by data aggregation from genome-wide association and other genetic association studies

Genes (12):
BRAF, PTH, CSF3, DPP4, EPCAM, PLOD2, RPS19BP1, STAT3, BEST1, DMD, FOLH1, PAEP
